Set: cytokine production
Species: Homo sapiens
Database: Harmonizome dataset GO Biological Process Annotations 2015
Description: The appearance of a cytokine due to biosynthesis or secretion following a cellular stimulus, resulting in an increase in its intracellular or extracellular levels. (Gene Ontology, GO_0001816)
Link: http://amigo.geneontology.org/amigo/term/GO:0001816
Set type: biological process

Genes (72):
- TBK1 (TANK binding kinase 1)
- FABP4 (fatty acid binding protein 4)
- BATF (basic leucine zipper ATF-like transcription factor)
- PIK3CG (phosphatidylinositol-4,5-bisphosphate 3-kinase catalytic subunit gamma)
- TNFSF4 (TNF superfamily member 4)
- TXK (TXK tyrosine kinase)
- TLR2 (toll like receptor 2)
- NFAT5 (nuclear factor of activated T cells 5)
- NLRP3 (NLR family pyrin domain containing 3)
- WNT11 (Wnt family member 11)
- IDO1 (indoleamine 2,3-dioxygenase 1)
- TUSC2 (tumor suppressor 2, mitochondrial calcium regulator)
- SLC11A1 (solute carrier family 11 member 1)
- CD46 (CD46 molecule)
- HSPD1 (heat shock protein family D (Hsp60) member 1)
- PTGS2 (prostaglandin-endoperoxide synthase 2)
- MAF (MAF bZIP transcription factor)
- RASGRP1 (RAS guanyl releasing protein 1)
- MR1 (major histocompatibility complex, class I-related)
- TUT4 (terminal uridylyl transferase 4)
- SEH1L (SEH1 like nucleoporin)
- ADGRG1 (adhesion G protein-coupled receptor G1)
- HEG1 (heart development protein with EGF like domains 1)
- NFATC2 (nuclear factor of activated T cells 2)
- S100A8 (S100 calcium binding protein A8)
- NOD2 (nucleotide binding oligomerization domain containing 2)
- PLA2R1 (phospholipase A2 receptor 1)
- PLA2G1B (phospholipase A2 group IB)
- IRF7 (interferon regulatory factor 7)
- AZI2 (5-azacytidine induced 2)
- ASH1L (ASH1 like histone lysine methyltransferase)
- G6PD (glucose-6-phosphate dehydrogenase)
- IL12RB2 (interleukin 12 receptor subunit beta 2)
- CD4 (CD4 molecule)
- ADAMTS3 (ADAM metallopeptidase with thrombospondin type 1 motif 3)
- TNFAIP8 (TNF alpha induced protein 8)
- IRAK4 (interleukin 1 receptor associated kinase 4)
- AVPR2 (arginine vasopressin receptor 2)
- CAMK4 (calcium/calmodulin dependent protein kinase IV)
- STING1 (stimulator of interferon response cGAMP interactor 1)
- LILRB1 (leukocyte immunoglobulin like receptor B1)
- DLG1 (discs large MAGUK scaffold protein 1)
- CHGA (chromogranin A)
- S1PR3 (sphingosine-1-phosphate receptor 3)
- RFTN1 (raftlin, lipid raft linker 1)
- RGCC (regulator of cell cycle)
- CASP1 (caspase 1)
- TRIM56 (tripartite motif containing 56)
- IL1B (interleukin 1 beta)
- CD226 (CD226 molecule)
- PTAFR (platelet activating factor receptor)
- HIF1A (hypoxia inducible factor 1 subunit alpha)
- CD55 (CD55 molecule (Cromer blood group))
- TLR4 (toll like receptor 4)
- NFATC2IP (nuclear factor of activated T cells 2 interacting protein)
- IL4 (interleukin 4)
- EOMES (eomesodermin)
- PYCARD (PYD and CARD domain containing)
- CCM2L (CCM2 like scaffold protein)
- DBH (dopamine beta-hydroxylase)
- REL (REL proto-oncogene, NF-kB subunit)
- GAS6 (growth arrest specific 6)
- ITK (IL2 inducible T cell kinase)
- PIK3CD (phosphatidylinositol-4,5-bisphosphate 3-kinase catalytic subunit delta)
- S100A9 (S100 calcium binding protein A9)
- KIT (KIT proto-oncogene, receptor tyrosine kinase)
- FOXP3 (forkhead box P3)
- PRKCD (protein kinase C delta)
- RUNX3 (RUNX family transcription factor 3)
- STOML2 (stomatin like 2)
- TLR9 (toll like receptor 9)
- LIPA (lipase A, lysosomal acid type)
